Organism: Homo sapiens
Source: Human Phenotype Ontology gene annotations

Genes with this phenotype in their diseases (3):
- PMP22 (peripheral myelin protein 22): Charcot-Marie-Tooth disease type 1E (ORPHA:90658, frequent)
- MPZ (myelin protein zero): Charcot-Marie-Tooth disease type 1B (OMIM:118200)
- PRORP (protein only RNase P catalytic subunit): combined oxidative phosphorylation deficiency 54 (OMIM:619737, 1/8)

Phenotype: Tonic pupil
An abnormality of the pupillary light reaction characterized by a marked slowing of the light reaction of usually just one pupil. The pupil tends to be relatively dilated, and there is reduced accommodation.
Identifier: HP:0012074
Synonyms: Adie pupil; Adie's tonic pupil
Parent terms: is a Abnormal pupillary function
